MARK3 (microtubule affinity regulating kinase 3)
Homo sapiens, KEA3, BioGRID 2021 library

Content: binding partners from BioGRID

Interacting proteins (94):
- AKT1S1 (AKT1 substrate 1)
- ALYREF (Aly/REF export factor)
- APEX1 (apurinic/apyrimidinic endodeoxyribonuclease 1)
- ARHGEF2 (Rho/Rac guanine nucleotide exchange factor 2)
- ASB13 (ankyrin repeat and SOCS box containing 13)
- ATP6V0C (ATPase H+ transporting V0 subunit c)
- BRD7 (bromodomain containing 7)
- CAPZA1 (capping actin protein of muscle Z-line subunit alpha 1)
- CAPZB (capping actin protein of muscle Z-line subunit beta)
- CASQ2 (calsequestrin 2)
- CDC25C (cell division cycle 25C)
- CDH1 (cadherin 1)
- CDH19 (cadherin 19)
- CEP192 (centrosomal protein 192)
- CERT1 (ceramide transporter 1)
- CHGB (chromogranin B)
- CKAP5 (cytoskeleton associated protein 5)
- CLASP1 (cytoplasmic linker associated protein 1)
- CLASP2 (cytoplasmic linker associated protein 2)
- CNBP (CCHC-type zinc finger nucleic acid binding protein)
- CPSF3 (cleavage and polyadenylation specific factor 3)
- CTBP2 (C-terminal binding protein 2)
- DLG5 (discs large MAGUK scaffold protein 5)
- ECT2 (epithelial cell transforming 2)
- ESR1 (estrogen receptor 1)
- ESR2 (estrogen receptor 2)
- FASN (fatty acid synthase)
- FBXO7 (F-box protein 7)
- GARRE1 (granule associated Rac and RHOG effector 1)
- GSK3A (glycogen synthase kinase 3 alpha)
- HDAC4 (histone deacetylase 4)
- HDAC5 (histone deacetylase 5)
- HDAC7 (histone deacetylase 7)
- HEY1 (hes related family bHLH transcription factor with YRPW motif 1)
- HNRNPDL (heterogeneous nuclear ribonucleoprotein D like)
- HNRNPL (heterogeneous nuclear ribonucleoprotein L)
- HRAS (HRas proto-oncogene, GTPase)
- INPP5D (inositol polyphosphate-5-phosphatase D)
- KIF2A (kinesin family member 2A)
- KRAS (KRas proto-oncogene, GTPase)
- KSR1 (kinase suppressor of ras 1)
- LAMP1 (lysosome associated membrane protein 1)
- MAB21L2 (mab-21 like 2)
- MACF1 (microtubule actin crosslinking factor 1)
- MANSC1 (MANSC domain containing 1)
- MAP2 (microtubule associated protein 2)
- MAP7 (microtubule associated protein 7)
- MAPRE3 (microtubule associated protein RP/EB family member 3)
- MAPT (microtubule associated protein tau)
- MARK2 (microtubule affinity regulating kinase 2)
- MARK3 (microtubule affinity regulating kinase 3)
- MEX3C (mex-3 RNA binding family member C)
- MITF (melanocyte inducing transcription factor)
- MTCL1 (microtubule crosslinking factor 1)
- NRAS (NRAS proto-oncogene, GTPase)
- NRROS (negative regulator of reactive oxygen species)
- NTRK1 (neurotrophic receptor tyrosine kinase 1)
- NUAK2 (NUAK family kinase 2)
- PCDHGB4 (protocadherin gamma subfamily B, 4)
- PIM1 (Pim-1 proto-oncogene, serine/threonine kinase)
- PKP2 (plakophilin 2)
- PLEKHA4 (pleckstrin homology domain containing A4)
- PMPCB (peptidase, mitochondrial processing subunit beta)
- PNPLA2 (patatin like domain 2, triacylglycerol lipase)
- PPIE (peptidylprolyl isomerase E)
- PPM1G (protein phosphatase, Mg2+/Mn2+ dependent 1G)
- PPP2CB (protein phosphatase 2 catalytic subunit beta)
- PPP2R1A (protein phosphatase 2 scaffold subunit Aalpha)
- PPP2R2A (protein phosphatase 2 regulatory subunit Balpha)
- PRKAA1 (protein kinase AMP-activated catalytic subunit alpha 1)
- PTPN13 (protein tyrosine phosphatase non-receptor type 13)
- PTPN14 (protein tyrosine phosphatase non-receptor type 14)
- PTPRA (protein tyrosine phosphatase receptor type A)
- RASGRF1 (Ras protein specific guanine nucleotide releasing factor 1)
- RC3H1 (ring finger and CCCH-type domains 1)
- SAAL1 (serum amyloid A like 1)
- SFN (stratifin)
- TADA2A (transcriptional adaptor 2A)
- TBC1D4 (TBC1 domain family member 4)
- TCEA2 (transcription elongation factor A2)
- TERF2 (telomeric repeat binding factor 2)
- TMCC2 (transmembrane and coiled-coil domain family 2)
- TMEM17 (transmembrane protein 17)
- TRIM25 (tripartite motif containing 25)
- TRIP4 (thyroid hormone receptor interactor 4)
- TTR (transthyretin)
- USP21 (ubiquitin specific peptidase 21)
- VPS11 (VPS11 core subunit of CORVET and HOPS complexes)
- YWHAB (tyrosine 3-monooxygenase/tryptophan 5-monooxygenase activation protein beta)
- YWHAE (tyrosine 3-monooxygenase/tryptophan 5-monooxygenase activation protein epsilon)
- YWHAG (tyrosine 3-monooxygenase/tryptophan 5-monooxygenase activation protein gamma)
- YWHAH (tyrosine 3-monooxygenase/tryptophan 5-monooxygenase activation protein eta)
- YWHAQ (tyrosine 3-monooxygenase/tryptophan 5-monooxygenase activation protein theta)
- YWHAZ (tyrosine 3-monooxygenase/tryptophan 5-monooxygenase activation protein zeta)
